Organism: Homo sapiens
Source: DisGeNET, all sources
Class: Finding

Score 0.1 to 0.3 (10):
- BMP2 (bone morphogenetic protein 2)
- RUNX2 (RUNX family transcription factor 2)
- FLNA (filamin A)
- GNAS (GNAS complex locus)
- HOXD13 (homeobox D13)
- TRPS1 (transcriptional repressor GATA binding 1)
- SYNGAP1 (synaptic Ras GTPase activating protein 1)
- NOG (noggin)
- HUWE1 (HECT, UBA and WWE domain containing E3 ubiquitin protein ligase 1)
- FERMT1 (FERM domain containing kindlin 1)

Disease: Short 5th metacarpal
UMLS: C1861388
